Transcription factor: Rag1 (recombination activating 1) (part 3 of 3)
Species: Mus musculus
Database: TFLink, small- and large-scale evidence

Targets, continued:
Rabepk Rabgap1 Rabgap1l Rabgef1 Rabggta Rabggtb Rabif Rabl2 Rabl3 Rabl6 Rac1 Rac2 Rac3 Racgap1 Rack1 Rad1 Rad17 Rad18 Rad21 Rad23a Rad23b Rad50 Rad51 Rad51ap1 Rad51b
Rad51c Rad51d Rad52 Rad54b Rad54l Rad54l2 Rad9a Rad9b Rae1 Raf1 Rag1 Rag2 Rai1 Rai14 Rala Ralb Ralbp1 Ralgapa2 Ralgapb Ralgds Ralgps1 Ralgps2 Raly Ramac Ramacl
Ramp1 Ramp2 Ran Ranbp1 Ranbp10 Ranbp17 Ranbp2 Ranbp3 Ranbp6 Ranbp9 Rangap1 Rangrf Rap1a Rap1b Rap1gap Rap1gds1 Rap2a Rap2c Rapgef1 Rapgef2 Rapgef3 Rapgef4 Rapgef6 Rapgefl1 Raph1
Rapsn Rara Rarg Rars1 Rars2 Rasa1 Rasa2 Rasa3 Rasa4 Rasal1 Rasal2 Rasal3 Rasd1 Rasgef1b Rasgef1c Rasgrf2 Rasgrp1 Rasgrp2 Rasgrp3 Rasgrp4 Rasl10a Rasl11a Rasl11b Rassf1 Rassf10
Rassf2 Rassf3 Rassf5 Rassf7 Rassf8 Raver1 Raver2 Rb1 Rb1cc1 Rbak Rbbp4 Rbbp5 Rbbp6 Rbbp7 Rbbp8 Rbbp9 Rbck1 Rbfa Rbis Rbks Rbl1 Rbl2 Rbm10 Rbm12 Rbm12b1
Rbm12b2 Rbm14 Rbm15 Rbm15b Rbm17 Rbm18 Rbm19 Rbm20 Rbm22 Rbm24 Rbm25 Rbm26 Rbm27 Rbm28 Rbm3 Rbm33 Rbm34 Rbm38 Rbm39 Rbm4 Rbm41 Rbm42 Rbm43 Rbm45 Rbm46
Rbm47 Rbm48 Rbm4b Rbm5 Rbm6 Rbm7 Rbm8a Rbms1 Rbms2 Rbms3 Rbmx Rbmxl1 Rbp1 Rbpj Rbpjl Rbpms Rbpms2 Rbsn Rbx1 Rc3h1 Rc3h2 Rcan1 Rcan3 Rcbtb1 Rcbtb2
Rcc1 Rcc1l Rcc2 Rccd1 Rce1 Rchy1 Rcl1 Rcn1 Rcn2 Rcor1 Rcor2 Rcor3 Rcsd1 Rd3l Rdh10 Rdh11 Rdh12 Rdh13 Rdh14 Rdh19 Rdh5 Rdm1 Rdx Reck Recql
Recql4 Recql5 Reep2 Reep3 Reep5 Rela Relb Relch Rell1 Rell2 Reln Relt Rem2 Renbp Repin1 Reps1 Rer1 Rere Resf1 Rest Retreg1 Retreg2 Retreg3 Retsat Rev1
Rev3l Rex1bd Rexo1 Rexo2 Rexo4 Rexo5 Rfc1 Rfc2 Rfc3 Rfc4 Rfc5 Rfesd Rffl Rfk Rfng Rft1 Rftn1 Rftn2 Rfwd3 Rfx1 Rfx2 Rfx3 Rfx4 Rfx5 Rfx7
Rfxank Rfxap Rgl1 Rgl2 Rgma Rgp1 Rgs1 Rgs10 Rgs12 Rgs14 Rgs16 Rgs17 Rgs19 Rgs2 Rgs3 Rgs6 Rgs9 Rgs9bp Rgsl1 Rhbdd1 Rhbdd2 Rhbdd3 Rhbdf2 Rhbdl3 Rhd
Rheb Rhebl1 Rhno1 Rhoa Rhob Rhobtb1 Rhobtb2 Rhof Rhog Rhoh Rhoq Rhot1 Rhot2 Rhou Rhov Rhox1 Rhox8 Rhpn2 Ribc1 Ric1 Ric8a Ric8b Rictor Rida Rif1
Rigi Rilp Rilpl1 Rilpl2 Rimkla Rims4 Rin1 Rin2 Rin3 Ring1 Rinl Rint1 Riok2 Riok3 Riox1 Riox2 Ripk1 Ripk2 Ripk3 Ripor1 Ripor2 Ripor3 Rit1 Rita1 Rlf
Rlim Rmc1 Rmdn1 Rmdn3 Rmi1 Rmi2 Rmnd1 Rmnd5a Rmnd5b Rmp64 Rnase11 Rnase12 Rnase2a Rnase4 Rnase6 Rnase9 Rnaseh1 Rnaseh2a Rnaseh2b Rnaseh2c Rnasek Rnasel Rnaset2a Rnaset2b Rnd1
Rnd2 Rnd3 Rnf10 Rnf103 Rnf11 Rnf111 Rnf113a1 Rnf114 Rnf115 Rnf121 Rnf122 Rnf123 Rnf125 Rnf126 Rnf128 Rnf13 Rnf130 Rnf135 Rnf138 Rnf139 Rnf14 Rnf141 Rnf144a Rnf144b Rnf145
Rnf146 Rnf149 Rnf150 Rnf151 Rnf157 Rnf166 Rnf167 Rnf168 Rnf169 Rnf170 Rnf181 Rnf182 Rnf185 Rnf187 Rnf19a Rnf19b Rnf2 Rnf20 Rnf207 Rnf208 Rnf213 Rnf214 Rnf215 Rnf216 Rnf220
Rnf227 Rnf24 Rnf25 Rnf26 Rnf31 Rnf34 Rnf38 Rnf39 Rnf4 Rnf40 Rnf41 Rnf43 Rnf44 Rnf5 Rnf6 Rnf7 Rnf8 Rnft1 Rnft2 Rngtt Rnh1 Rnls Rnmt Rnpc3 Rnpep
Rnpepl1 Rnps1 Ro60 Robo2 Robo3 Rock1 Rock2 Rogdi Rom1 Romo1 Rora Rorc Ros1 Rp2 Rp9 Rpa1 Rpa3 Rpain Rpap1 Rpap2 Rpap3 Rpe Rpf1 Rpf2 Rpgr
Rpgrip1 Rpgrip1l Rpia Rpl10 Rpl10a Rpl11 Rpl12 Rpl13 Rpl13a Rpl14 Rpl15 Rpl17 Rpl18 Rpl18a Rpl19 Rpl21 Rpl22 Rpl22l1 Rpl23 Rpl23a Rpl24 Rpl26 Rpl27 Rpl27a Rpl28
Rpl29 Rpl3 Rpl30 Rpl31 Rpl32 Rpl34 Rpl35 Rpl35a Rpl36 Rpl36a Rpl37 Rpl37a Rpl38 Rpl39 Rpl3l Rpl4 Rpl41 Rpl5 Rpl6 Rpl7 Rpl7a Rpl7l1 Rpl8 Rpl9 Rplp0
Rplp1 Rplp2 Rpn1 Rpn2 Rpp14 Rpp21 Rpp25 Rpp25l Rpp30 Rpp38 Rpp40 Rprd1a Rprd1b Rprd2 Rps10 Rps11 Rps12 Rps13 Rps14 Rps15 Rps15a Rps16 Rps17 Rps18 Rps19
Rps19bp1 Rps2 Rps20 Rps21 Rps23 Rps24 Rps25 Rps26 Rps27 Rps27a Rps27l Rps28 Rps29 Rps3 Rps3a1 Rps4x Rps5 Rps6 Rps6ka1 Rps6ka2 Rps6ka3 Rps6ka4 Rps6ka5 Rps6ka6 Rps6kb1
Rps6kb2 Rps6kc1 Rps6kl1 Rps7 Rps8 Rps9 Rpsa Rptor Rpusd1 Rpusd2 Rpusd3 Rpusd4 Rrad Rraga Rragb Rragc Rragd Rras Rras2 Rrbp1 Rreb1 Rrm1 Rrm2 Rrm2b Rrn3
Rrp1 Rrp12 Rrp15 Rrp1b Rrp36 Rrp7a Rrp8 Rrp9 Rrs1 Rsad1 Rsad2 Rsbn1 Rsbn1l Rsf1 Rskr Rsl1 Rsl1d1 Rsl24d1 Rsph3a Rsph3b Rsph9 Rspry1 Rsrc1 Rsrc2 Rsrp1
Rsu1 Rtca Rtcb Rtel1 Rtf1 Rtf2 Rtkn Rtkn2 Rtl5 Rtl6 Rtl8b Rtl8c Rtn3 Rtn4 Rtn4ip1 Rtn4r Rtn4rl1 Rtn4rl2 Rtp4 Rtraf Rttn Rubcn Rubcnl Rufy1 Rufy2
Rufy3 Rufy4 Rundc1 Rundc3a Rundc3b Runx2 Runx3 Rusc1 Rusc2 Rusf1 Ruvbl1 Ruvbl2 Rwdd1 Rwdd2a Rwdd2b Rwdd3 Rwdd4a Rxfp3 Rxra Rxrb Rxylt1 Rybp Ryr1 Ryr2 S100a1
S100a10 S100a11 S100a13 S100a2 S100a3 S100a6 S100pbp S1pr2 Saal1 Sac3d1 Sack1a Sack1d Sack1h Sacm1l Sacs Sae1 Safb Safb2 Sag Sall2 Samd1 Samd10 Samd11 Samd13 Samd15
Samd4 Samd8 Samd9l Samhd1 Samm50 Samsn1 Samtor Sanbr Sap25 Sap30 Sap30bp Sap30l Sapcd1 Sapcd2 Sar1a Sar1b Saraf Sardh Sarm1 Sarnp Sars1 Sars2 Sart1 Sart3 Sash3
Sass6 Sat1 Satb1 Satb2 Sav1 Saxo2 Saxo6 Saysd1 Sbds Sbf1 Sbf2 Sbk1 Sbk2 Sbno1 Sbno2 Sbpl Sc5d Scaf1 Scaf11 Scaf4 Scaf8 Scai Scamp2 Scamp3 Scamp4
Scamp5 Scand1 Scap Scara5 Scarb1 Scarb2 Scarf2 Sccpdh Scd2 Scd4 Scfd1 Scfd2 Scg3 Scgb2b3 Schip1 Scimp Scin Sclt1 Scly Scmh1 Scml2 Scml4 Scn4a Scn4b Scn5a
Scn8a Scnm1 Scnn1g Sco1 Sco2 Scoc Scp2 Scpep1 Scrib Scrn3 Scrt1 Scrt2 Scube2 Scube3 Scyl1 Scyl2 Scyl3 Sdad1 Sdc1 Sdc3 Sdc4 Sdcbp Sdccag8 Sde2 Sdf2
Sdf2l1 Sdf4 Sdha Sdhaf2 Sdhaf3 Sdhb Sdhc Sdhd Sdk1 Sdk2 Sdr16c5 Sdr39u1 Sdr42e1 Sec11a Sec11c Sec13 Sec14l1 Sec14l2 Sec14l4 Sec16a Sec22a Sec22b Sec22c Sec23a Sec23b
Sec23ip Sec24a Sec24b Sec24c Sec24d Sec31a Sec61a1 Sec61a2 Sec61b Sec61g Sec62 Sec63 Secisbp2 Secisbp2l Seh1l Sel1l Selenof Selenoh Selenoi Selenok Selenom Selenon Selenoo Selenop Selenos
Selenot Selenov Selenow Sell Selp Selplg Sem1 Sema3b Sema3d Sema3f Sema3g Sema4a Sema4b Sema4c Sema4d Sema4f Sema5b Sema6b Sema6c Sema7a Senp1 Senp2 Senp3 Senp5 Senp6
Senp7 Senp8 Sephs1 Sephs2 Sepsecs Septin1 Septin10 Septin11 Septin2 Septin4 Septin6 Septin7 Septin8 Septin9 Serac1 Serbp1 Serf1 Serf2 Sergef Serhl Serinc1 Serinc3 Serinc4 Serinc5 Serp1
Serp2 Serpina16 Serpina1a Serpina1e Serpina3c Serpina3n Serpinb1a Serpinb5 Serpinb6a Serpinb6b Serpinb7 Serpinb9 Serpinb9c Serpinc1 Serpine2 Serpinf1 Serpini1 Sertad1 Sertad2 Sertad3 Sertad4 Sesn1 Sesn2 Sesn3 Sestd1
Set Setbp1 Setd1a Setd1b Setd2 Setd3 Setd5 Setd6 Setd7 Setdb2 Setmar Setx Sez6 Sez6l2 Sf1 Sf3a1 Sf3a2 Sf3a3 Sf3b1 Sf3b2 Sf3b3 Sf3b4 Sf3b6 Sfi1 Sfmbt1
Sfmbt2 Sfpq Sfr1 Sfrp4 Sfswap Sft2d1 Sft2d2 Sfxn1 Sfxn2 Sfxn3 Sfxn4 Sfxn5 Sgcb Sgcd Sgce Sgf29 Sgip1 Sgk1 Sgk3 Sgms1 Sgo1 Sgo2 Sgpl1 Sgpp1 Sgpp2
Sgsh Sgsm1 Sgsm2 Sgsm3 Sgta Sgtb Sh2b1 Sh2b2 Sh2b3 Sh2d1a Sh2d2a Sh2d3c Sh2d6 Sh2d7 Sh3bgr Sh3bgrl Sh3bgrl3 Sh3bp1 Sh3bp2 Sh3bp4 Sh3bp5 Sh3bp5l Sh3d19 Sh3gl1 Sh3glb1
Sh3glb2 Sh3kbp1 Sh3pxd2a Sh3rf1 Sh3yl1 Shank1 Shank2 Shank3 Sharpin Shb Shc1 Shc4 Shcbp1 Shcbp1l Shf Shfl Shisa3 Shisa5 Shisa7 Shisal2b Shkbp1 Shld1 Shld2 Shmt1 Shmt2
Shoc1 Shoc2 Shox2 Shpk Shprh Shq1 Shroom3 Siae Siah1a Siah1b Siah2 Siah3 Sidt1 Sidt2 Siglec1 Siglec15 Siglecg Sigmar1 Sik1 Sik2 Sik3 Sike1 Sil1 Simc1 Sin3a
Sin3b Sinhcaf Sipa1 Sipa1l1 Sipa1l3 Sir2l1 Siral2 Sirt1 Sirt2 Sirt3 Sirt4 Sirt6 Sirt7 Sit1 Siva1 Six5 Ska1 Ska2 Ska3 Skap1 Skap2 Ski Skic2 Skic3 Skic8
Skil Skint2 Skint4 Skor1 Skp1 Skp2 Sla Sla2 Slain1 Slain2 Slamf1 Slamf6 Slamf8 Slamf9 Slbp Slc10a3 Slc10a7 Slc11a1 Slc11a2 Slc12a2 Slc12a4 Slc12a5 Slc12a6 Slc12a7 Slc12a9
Slc13a3 Slc13a5 Slc14a1 Slc15a3 Slc15a4 Slc16a1 Slc16a10 Slc16a11 Slc16a13 Slc16a3 Slc16a5 Slc16a6 Slc17a5 Slc18a1 Slc18b1 Slc19a1 Slc19a2 Slc1a1 Slc1a4 Slc1a5 Slc1a6 Slc20a1 Slc20a2 Slc22a1 Slc22a15
Slc22a17 Slc22a21 Slc22a23 Slc22a27 Slc22a5 Slc23a2 Slc23a4 Slc24a2 Slc25a1 Slc25a10 Slc25a11 Slc25a12 Slc25a13 Slc25a14 Slc25a15 Slc25a16 Slc25a17 Slc25a19 Slc25a20 Slc25a22 Slc25a23 Slc25a24 Slc25a25 Slc25a26 Slc25a27
Slc25a28 Slc25a29 Slc25a3 Slc25a30 Slc25a31 Slc25a32 Slc25a33 Slc25a35 Slc25a36 Slc25a38 Slc25a39 Slc25a4 Slc25a40 Slc25a42 Slc25a43 Slc25a44 Slc25a45 Slc25a5 Slc25a51 Slc25a53 Slc26a1 Slc26a11 Slc26a2 Slc26a3 Slc26a5
Slc26a6 Slc26a8 Slc27a2 Slc27a4 Slc27a6 Slc28a2 Slc29a1 Slc29a2 Slc29a3 Slc2a1 Slc2a13 Slc2a3 Slc2a4 Slc2a5 Slc2a8 Slc2a9 Slc30a1 Slc30a2 Slc30a3 Slc30a4 Slc30a5 Slc30a6 Slc30a7 Slc30a9 Slc31a1
Slc31a2 Slc33a1 Slc33a2 Slc34a2 Slc35a1 Slc35a2 Slc35a3 Slc35a4 Slc35a5 Slc35b1 Slc35b2 Slc35b4 Slc35c1 Slc35d1 Slc35d2 Slc35d3 Slc35e1 Slc35e2 Slc35e3 Slc35e4 Slc35f2 Slc35f3 Slc35f4 Slc35f5 Slc35f6
Slc35g1 Slc35h1 Slc36a1 Slc36a2 Slc36a4 Slc37a1 Slc37a2 Slc37a3 Slc37a4 Slc38a1 Slc38a10 Slc38a12 Slc38a2 Slc38a6 Slc38a7 Slc38a9 Slc39a1 Slc39a10 Slc39a11 Slc39a13 Slc39a14 Slc39a2 Slc39a3 Slc39a4 Slc39a6
Slc39a7 Slc39a8 Slc39a9 Slc3a2 Slc40a1 Slc41a1 Slc41a2 Slc43a1 Slc43a2 Slc43a3 Slc44a1 Slc45a4 Slc46a1 Slc46a3 Slc48a1 Slc49a4 Slc4a11 Slc4a1ap Slc4a2 Slc4a3 Slc4a4 Slc4a7 Slc4a8 Slc50a1 Slc51a
Slc52a2 Slc5a11 Slc5a3 Slc5a6 Slc5a9 Slc60a1 Slc60a2a Slc60a2b Slc61a1 Slc66a1 Slc66a2 Slc66a3 Slc67a1 Slc67a2 Slc68a2 Slc6a18 Slc6a19 Slc6a20a Slc6a20b Slc6a21 Slc6a4 Slc6a6 Slc6a7 Slc6a8 Slc71a2
Slc72a1 Slc75a1 Slc7a1 Slc7a11 Slc7a4 Slc7a5 Slc7a6 Slc7a6os Slc7a8 Slc7a9 Slc8b1 Slc9a1 Slc9a2 Slc9a5 Slc9a6 Slc9a7 Slc9a8 Slc9a9 Slc9b2 Slc9d1 Slco1a1 Slco1b2 Slco2a1 Slco2b1 Slco3a1
Slco4a1 Slco5a1 Slf1 Slf2 Slfn2 Slfn3 Slfn8 Slfn9 Slirp Slit1 Slit2 Slit3 Slitrk5 Slk Slmap Slpi Sltm Slu7 Slx1b Slx4 Slx4ip Slx9 Smad1 Smad2 Smad3
Smad4 Smad5 Smad6 Smad7 Smap1 Smap2 Smarca4 Smarca5 Smarcad1 Smarcal1 Smarcb1 Smarcc1 Smarcc2 Smarcd1 Smarcd2 Smarcd3 Smarce1 Smc1a Smc2 Smc3 Smc4 Smc5 Smc6 Smchd1 Smco4
Smcr8 Smdt1 Smg1 Smg5 Smg6 Smg7 Smg8 Smg9 Smim1 Smim10l1 Smim11 Smim12 Smim13 Smim14 Smim15 Smim17 Smim19 Smim20 Smim24 Smim26 Smim29 Smim30 Smim33 Smim35 Smim5
Smim7 Smim8 Smn1 Smndc1 Smo Smoc1 Smok2b Smox Smpd1 Smpd2 Smpd3 Smpd4 Smpd5 Smpdl3a Smpdl3b Sms Smtn Smtnl2 Smu1 Smurf1 Smurf2 Smyd1 Smyd2 Smyd3 Smyd4
Smyd5 Snai1 Snai3 Snap23 Snap29 Snap47 Snapc1 Snapc2 Snapc3 Snapc4 Snapc5 Snapin Snd1 Snf8 Snhg16 Snip1 Snn Snph Snrk Snrnp200 Snrnp25 Snrnp27 Snrnp35 Snrnp40 Snrnp48
Snrnp70 Snrpa Snrpa1 Snrpb Snrpb2 Snrpc Snrpd1 Snrpd2 Snrpd3 Snrpe Snrpf Snrpg Snta1 Sntb1 Sntb2 Sntg1 Sntg2 Snu13 Snupn Snw1 Snx1 Snx10 Snx11 Snx12 Snx13
Snx14 Snx15 Snx16 Snx17 Snx18 Snx19 Snx2 Snx20 Snx21 Snx24 Snx25 Snx27 Snx29 Snx3 Snx30 Snx31 Snx32 Snx33 Snx4 Snx5 Snx6 Snx8 Snx9 Soat1 Soat2
Socs1 Socs2 Socs3 Socs4 Socs5 Socs6 Socs7 Sod1 Sod2 Son Sorbs2 Sorcs1 Sorcs2 Sord Sorl1 Sort1 Sos1 Sos2 Sowahc Sox12 Sox13 Sox15 Sox4 Sox5 Sp1
Sp100 Sp110 Sp2 Sp3 Sp4 Sp5 Sp6 Spa17 Spaca6 Spaca7 Spag17 Spag4 Spag5 Spag7 Spag9 Sparc Spart Spast Spata1 Spata13 Spata17 Spata2 Spata24 Spata2l Spata3
Spata31d1e Spata31e2 Spata31f3 Spata33 Spata6 Spata6l Spata7 Spats2 Spats2l Spc24 Spc25 Spcs1 Spcs2 Spcs3 Spdl1 Spdya Spdye4b Spdye4c Specc1 Specc1l Speer4a1 Speer4c2 Spef1 Spef2 Spg11
Spg21 Spg7 Sphk1 Sphk2 Sphkap Spi1 Spice1 Spidr Spin1 Spin2c Spin4 Spindoc Spink10 Spint2 Spire1 Spmap2l Spmip10 Spmip7 Spmip8 Spn Spns1 Spns2 Spns3 Spo11 Spocd1
Spon1 Spon2 Spop Spopl Spout1 Spp1 Sppl2a Sppl2b Sppl3 Spr Spred1 Spred2 Spred3 Spring1 Sprn Sprtn Spry1 Spry2 Spry4 Spryd3 Spryd4 Spryd7 Spsb1 Spsb2 Spsb3
Spsb4 Sptan1 Sptb Sptbn1 Sptbn2 Sptbn4 Sptlc1 Sptlc2 Sptssa Spty2d1 Sqle Sqor Sqstm1 Sra1 Src Srcap Srcin1 Srd5a1 Srd5a3 Srebf1 Srebf2 Srek1ip1 Srf Srfbp1 Srgap2
Srgap3 Srgn Sri Srl Srm Srms Srp14 Srp19 Srp68 Srp72 Srp9 Srpk1 Srpk2 Srpk3 Srpra Srprb Srr Srrd Srrm1 Srrm2 Srrm3 Srrt Srsf1 Srsf10 Srsf11
Srsf12 Srsf2 Srsf3 Srsf4 Srsf5 Srsf6 Srsf7 Srsf9 Ss18 Ss18l1 Ss18l2 Ssb Ssbp1 Ssbp2 Ssbp3 Ssbp4 Ssc4d Ssc5d Ssh1 Ssh2 Ssmem1 Ssna1 Sspo Ssr1 Ssr2
Ssr3 Ssr4 Ssrp1 Sstr2 Ssu72 Ssx2ip St13 St3gal2 St3gal3 St3gal4 St3gal5 St3gal6 St6gal1 St6galnac3 St6galnac4 St6galnac6 St7 St7l St8sia1 St8sia2 St8sia4 Stag1 Stag2 Stag3 Stam
Stam2 Stambp Stambpl1 Stap1 Stap2 Stard10 Stard3 Stard3nl Stard4 Stard5 Stard6 Stard7 Stard8 Stard9 Stat3 Stat5a Stat5b Stat6 Stau1 Stau2 Stbd1 Steap1 Steap3 Steap4 Stfa1
Stil Stim1 Stim2 Stimate Sting1 Stip1 Stk10 Stk11 Stk11ip Stk16 Stk17b Stk24 Stk25 Stk26 Stk3 Stk32c Stk35 Stk36 Stk38 Stk38l Stk39 Stk4 Stk40 Stkld1 Stmn1
Stmnd1 Stn1 Stom Stoml1 Stoml2 Ston1 Ston2 Stox1 Stpg1 Stpg2 Stra6l Strada Stradb Strap Strbp Strip1 Strip2 Strn3 Strn4 Stt3a Stt3b Stub1 Stum Stx11 Stx12
Stx16 Stx17 Stx18 Stx1a Stx1b Stx2 Stx4a Stx5a Stx6 Stx7 Stx8 Stxbp1 Stxbp2 Stxbp3 Stxbp4 Stxbp5 Stxbp5l Stxbp6 Styk1 Styx Styxl1 Styxl2 Sub1 Sucla2 Suclg1
Suclg2 Suco Suds3 Sufu Sugct Sugp1 Sugp2 Sugt1 Sult1a1 Sumf1 Sumf2 Sumo1 Sumo2 Sumo3 Sun1 Sun2 Suox Supt16 Supt20 Supt3 Supt4a Supt5 Supt6 Supt7l Supv3l1
Surf1 Surf2 Surf4 Surf6 Susd2 Susd3 Susd4 Susd6 Suv39h1 Suv39h2 Suz12 Sv2c Svbp Svil Svop Swap70 Swi5 Swsap1 Swt1 Syce1l Syce2 Syde1 Syde2 Syf2 Syk
Sympk Syn2 Syn3 Syncrip Syndig1l Syne1 Syne2 Syne3 Syngap1 Syngr1 Syngr2 Syngr4 Synj1 Synj2 Synj2bp Synm Synpo Synpr Synrg Syp Sypl1 Sys1 Syt11 Syt13 Syt14
Syt16 Syt2 Syt3 Syt8 Sytl1 Sytl2 Sytl3 Syvn1 Szrd1 Szt2 Taar2 Tab1 Tab2 Tab3 Tacc1 Tacc2 Tacc3 Taco1 Tacr2 Tada1 Tada2a Tada2b Tada3 Taf1 Taf10
Taf11 Taf12 Taf13 Taf15 Taf1a Taf1b Taf1c Taf1d Taf3 Taf4 Taf4b Taf5 Taf5l Taf6 Taf6l Taf7 Taf8 Taf9 Tafa2 Tafa3 Tafa4 Tagap Tagap1 Tagln2 Tal1
Taldo1 Tamalin Tamm41 Tanc1 Tanc2 Tango2 Tango6 Tank Taok1 Taok2 Taok3 Tap1 Tap2 Tapbp Tapbpl Tapt1 Tarbp1 Tarbp2 Tardbp Tars1 Tars2 Tars3 Tas1r1 Tas2r123 Tas2r135
Tas2r41 Tasl2 Tasor Tasor2 Tasp1 Tatdn1 Tatdn2 Tatdn3 Tax1bp1 Tax1bp3 Taz Tbata Tbc1d1 Tbc1d10a Tbc1d10b Tbc1d10c Tbc1d12 Tbc1d13 Tbc1d14 Tbc1d15 Tbc1d16 Tbc1d17 Tbc1d19 Tbc1d2 Tbc1d20
Tbc1d22a Tbc1d22b Tbc1d23 Tbc1d24 Tbc1d25 Tbc1d2b Tbc1d30 Tbc1d31 Tbc1d32 Tbc1d4 Tbc1d5 Tbc1d7 Tbc1d8 Tbc1d8b Tbc1d9 Tbc1d9b Tbca Tbcb Tbcc Tbccd1 Tbcd Tbce Tbcel Tbck Tbk1
Tbkbp1 Tbl1x Tbl1xr1 Tbl2 Tbl3 Tbp Tbpl1 Tbrg1 Tbrg4 Tbx19 Tbx21 Tbx3 Tbxa2r Tbxas1 Tc2n Tcaim Tcam1 Tcea1 Tcea2 Tcea3 Tceal9 Tceanc Tceanc2 Tcerg1 Tcf12
Tcf19 Tcf25 Tcf3 Tcf4 Tcf7 Tcf7l2 Tchhl1 Tchp Tcim Tcirg1 Tcn2 Tcof1 Tcp1 Tcp11l1 Tcp11l2 Tcta Tcte2 Tctn1 Tctn3 Tdg Tdp1 Tdp2 Tdrd1 Tdrd3 Tdrd5
Tdrd7 Tdrd9 Tdrkh Tead3 Tec Tecpr1 Tecpr2 Tecr Tectb Tedc1 Tedc2 Teddm2 Tef Tefm Tekt1 Telo2 Ten1 Tenm2 Tenm3 Tenm4 Tent2 Tent4a Tent4b Tent5a Tent5b
Tent5c Tent5d Tep1 Tepsin Terf1 Terf2 Terf2ip Tert Tes Tesc Tesk1 Tesk2 Tesmin Tespa1 Tet1 Tet2 Tet3 Tex10 Tex14 Tex15 Tex2 Tex22 Tex261 Tex264 Tex30
Tex44 Tex47 Tex9 Tfam Tfap2e Tfap4 Tfb1m Tfb2m Tfcp2 Tfdp1 Tfdp2 Tfe3 Tfeb Tfec Tfg Tfip11 Tfpi Tfpt Tfr2 Tfrc Tg Tgds Tgfb1 Tgfb2 Tgfb3
Tgfbi Tgfbr1 Tgfbr2 Tgfbr3 Tgfbrap1 Tgif1 Tgif2 Tgoln1 Tgs1 Tgtp1 Tgtp2 Tha1 Thada Thap1 Thap11 Thap12 Thap2 Thap3 Thap4 Thap7 Thbs2 Thbs3 Them4 Them6 Themis
Thg1l Thnsl1 Thnsl2 Thoc1 Thoc2 Thoc3 Thoc6 Thoc7 Thop1 Thpo Thra Thrap3 Thrb Thsd1 Thsd4 Thsd7b Thtpa Thumpd1 Thumpd2 Thumpd3 Thy1 Thyn1 Tia1 Tial1 Tiam1
Ticam1 Ticam2 Ticrr Tifa Tigar Tigd2 Tigd3 Tigd5 Timcc Timeless Timm10 Timm10b Timm13 Timm17a Timm17b Timm21 Timm22 Timm23 Timm44 Timm50 Timm8a1 Timm8b Timm9 Timmdc1 Timp2
Tinf2 Tiparp Tipin Tiprl Tirap Tjap1 Tjp2 Tjp3 Tk1 Tk2 Tkt Tlcd1 Tlcd2 Tlcd3a Tlcd3b Tlcd4 Tle1 Tle2 Tle3 Tle4 Tle5 Tle6 Tlk1 Tlk2 Tln1
Tlnrd1 Tlr12 Tlr2 Tlr4 Tlr6 Tm2d1 Tm2d2 Tm2d3 Tm4sf5 Tm6sf1 Tm7sf2 Tm7sf3 Tm9sf1 Tm9sf2 Tm9sf3 Tm9sf4 Tma16 Tma7 Tmbim1 Tmbim4 Tmbim6 Tmbim7 Tmc1 Tmc2 Tmc5
Tmc6 Tmc8 Tmcc1 Tmcc2 Tmcc3 Tmco1 Tmco4 Tmco6 Tmed1 Tmed10 Tmed2 Tmed3 Tmed4 Tmed5 Tmed6 Tmed7 Tmed8 Tmed9 Tmem100 Tmem101 Tmem106a Tmem106b Tmem106c Tmem107 Tmem108
Tmem109 Tmem11 Tmem116 Tmem120a Tmem120b Tmem121 Tmem121b Tmem123 Tmem126a Tmem126b Tmem127 Tmem128 Tmem129 Tmem131 Tmem131l Tmem132a Tmem132b Tmem132e Tmem135 Tmem138 Tmem140 Tmem143 Tmem144 Tmem147 Tmem14a
Tmem14c Tmem150b Tmem151b Tmem154 Tmem156 Tmem158 Tmem160 Tmem161a Tmem161b Tmem163 Tmem164 Tmem165 Tmem167 Tmem167b Tmem168 Tmem170 Tmem170b Tmem175 Tmem176a Tmem176b Tmem177 Tmem179b Tmem18 Tmem181a Tmem183a
Tmem184b Tmem184c Tmem185a Tmem185b Tmem186 Tmem19 Tmem191 Tmem192 Tmem198 Tmem198b Tmem200a Tmem201 Tmem203 Tmem208 Tmem209 Tmem213 Tmem214 Tmem216 Tmem217 Tmem218 Tmem219 Tmem220 Tmem221 Tmem222 Tmem223
Tmem229b Tmem230 Tmem231 Tmem234 Tmem235 Tmem237 Tmem240 Tmem242 Tmem243 Tmem245 Tmem248 Tmem25 Tmem253 Tmem256 Tmem258 Tmem259 Tmem26 Tmem260 Tmem263 Tmem265 Tmem266 Tmem267 Tmem268 Tmem270 Tmem33
Tmem35a Tmem35b Tmem38a Tmem38b Tmem39a Tmem39b Tmem40 Tmem41a Tmem41b Tmem42 Tmem43 Tmem44 Tmem45a Tmem50a Tmem50b Tmem53 Tmem54 Tmem59 Tmem60 Tmem62 Tmem63a Tmem63b Tmem64 Tmem65 Tmem67
Tmem68 Tmem69 Tmem70 Tmem71 Tmem74 Tmem74b Tmem79 Tmem80 Tmem82 Tmem86a Tmem87a Tmem87b Tmem8b Tmem9 Tmem94 Tmem97 Tmem9b Tmf1 Tmie Tmigd3 Tmod1 Tmod2 Tmod3 Tmpo Tmppe
Tmprss11d Tmprss11g Tmprss6 Tmprss7 Tmsb10 Tmsb4x Tmt1a Tmt1a2 Tmt1b Tmtc2 Tmtc3 Tmtc4 Tmub1 Tmub2 Tmx1 Tmx2 Tmx3 Tmx4 Tnf Tnfaip1 Tnfaip3 Tnfaip8 Tnfaip8l1 Tnfaip8l2 Tnfrsf11a
Tnfrsf12a Tnfrsf13b Tnfrsf13c Tnfrsf14 Tnfrsf18 Tnfrsf19 Tnfrsf1a Tnfrsf1b Tnfrsf21 Tnfrsf22 Tnfrsf23 Tnfrsf25 Tnfrsf26 Tnfrsf4 Tnfrsf8 Tnfrsf9 Tnfsf10 Tnfsf12 Tnfsf14 Tnfsf4 Tnfsf8 Tnfsf9 Tnfsfm13 Tnik Tnip1
Tnip2 Tnk2 Tnks Tnks2 Tnnc1 Tnni2 Tnnt1 Tnnt2 Tnpo1 Tnpo2 Tnpo3 Tnr Tnrc18 Tnrc6a Tnrc6b Tnrc6c Tns1 Tns3 Tnxb Tob1 Tob2 Toe1 Togaram1 Togaram2 Tollip
Tom1 Tom1l2 Tomm20 Tomm22 Tomm34 Tomm40 Tomm40l Tomm5 Tomm6 Tomm7 Tomm70a Tomt Top1 Top1mt Top2a Top2b Top3a Top3b Topbp1 Topors Tor1a Tor1aip1 Tor1aip2 Tor1b Tor2a
Tor3a Tor4a Tox Tox2 Tox3 Tox4 Tp63 Tpcn1 Tpcn2 Tpd52 Tpd52l2 Tpgs1 Tpgs2 Tph1 Tph2 Tpi1 Tpk1 Tpm1 Tpm2 Tpm3 Tpm4 Tpmt Tpo Tpp1 Tpp2
Tppp Tpr Tpra1 Tprg1l Tprkb Tprn Tpst1 Tpst2 Tpt1 Tpx2 Tra2a Tra2b Trabd Trabd2b Tradd Traf1 Traf2 Traf3 Traf3ip2 Traf3ip3 Traf4 Traf5 Traf6 Traf7 Trafd1
Traip Traj11 Traj12 Traj13 Traj15 Traj16 Traj17 Traj18 Traj2 Traj20 Traj21 Traj22 Traj23 Traj24 Traj25 Traj26 Traj27 Traj28 Traj29 Traj30 Traj31 Traj32 Traj33 Traj34 Traj35
Traj37 Traj38 Traj39 Traj4 Traj40 Traj41 Traj42 Traj43 Traj44 Traj45 Traj46 Traj47 Traj48 Traj49 Traj5 Traj50 Traj52 Traj53 Traj56 Traj57 Traj58 Traj59 Traj6 Traj7 Traj9
Trak2 Tram1 Tram2 Trank1 Trap1 Trappc1 Trappc10 Trappc11 Trappc12 Trappc13 Trappc14 Trappc2 Trappc2b Trappc2l Trappc3 Trappc3l Trappc4 Trappc5 Trappc6a Trappc6b Trappc8 Trappc9 Trat1 Trav1 Trav12-1
Trav12-3 Trav13-1 Trav13-5 Trav13d-4 Trav13n-4 Trav14-1 Trav14-2 Trav14-3 Trav14d-3-dv8 Trav14n-3 Trav16n Trav17 Trav18 Trav19 Trav2 Trav21-dv12 Trav23 Trav3-1 Trav3-3 Trav3-4 Trav5-1 Trav5-4 Trav6-7-dv9 Trav6d-4 Trav6n-6
Trav7-4 Trav7-6 Trav7d-4 Trav7n-4 Trav8n-2 Trav9-2 Trbc1 Trbc2 Trbj1-1 Trbj1-2 Trbj1-3 Trbj1-4 Trbj1-5 Trbj1-6 Trbj1-7 Trbj2-1 Trbj2-2 Trbj2-3 Trbj2-4 Trbj2-5 Trbj2-7 Trbv1 Trbv12-1 Trbv12-2 Trbv13-2
Trbv13-3 Trbv14 Trbv15 Trbv16 Trbv17 Trbv19 Trbv2 Trbv21 Trbv23 Trbv26 Trbv29 Trbv3 Trbv31 Trbv5 Trdj1 Trdj2 Trdmt1 Trdv1 Trdv2-1 Trdv2-2 Trdv4 Trdv5 Treh Trem1 Treml2
Treml6 Trex1 Trf Trgc1 Trgj2 Trgv4 Trgv5 Trgv7 Trhr Trhr2 Triap1 Trib1 Trib2 Trib3 Trim11 Trim12a Trim12c Trim13 Trim14 Trim16 Trim17 Trim2 Trim21 Trim23 Trim24
Trim25 Trim26 Trim27 Trim28 Trim29 Trim3 Trim30a Trim32 Trim34a Trim34b Trim35 Trim37 Trim39 Trim41 Trim44 Trim45 Trim46 Trim47 Trim56 Trim59 Trim62 Trim65 Trim67 Trim68 Trim69
Trim7 Trim8 Trim80 Trim9 Trio Triobp Trip10 Trip11 Trip12 Trip13 Trip4 Trir Trit1 Trmo Trmt1 Trmt10a Trmt10c Trmt11 Trmt112 Trmt13 Trmt1l Trmt2a Trmt2b Trmt44 Trmt5
Trmt6 Trmt61a Trmt9b Trmu Trnau1ap Trnp1 Trnt1 Troap Trp53 Trp53bp1 Trp53bp2 Trp53i11 Trp53i13 Trp53inp1 Trp53inp2 Trp53rka Trp53rkb Trp73 Trpa1 Trpc3 Trpc4 Trpc4ap Trpc5os Trpm1 Trpm2
Trpm4 Trpm7 Trpm8 Trps1 Trpt1 Trpv1 Trpv2 Trrap Trub1 Trub2 Tsacc Tsc1 Tsc2 Tsc22d1 Tsc22d2 Tsc22d3 Tsc22d4 Tsen15 Tsen2 Tsen34 Tsen54 Tsfm Tsg101 Tsga10 Tshz1
Tshz2 Tsku Tsn Tsnax Tsnaxip1 Tspan1 Tspan10 Tspan13 Tspan14 Tspan17 Tspan18 Tspan2 Tspan3 Tspan31 Tspan32 Tspan33 Tspan4 Tspan5 Tspan6 Tspan9 Tspo Tspoap1 Tspyl1 Tspyl2 Tspyl3
Tspyl4 Tsr1 Tsr2 Tsr3 Tssc4 Tssk3 Tssk6 Tst Tstd2 Tstd3 Ttbk2 Ttc1 Ttc12 Ttc13 Ttc14 Ttc16 Ttc17 Ttc19 Ttc21a Ttc21b Ttc27 Ttc28 Ttc29 Ttc3 Ttc32
Ttc33 Ttc38 Ttc39a Ttc39b Ttc39c Ttc39d Ttc4 Ttc41 Ttc5 Ttc7 Ttc7b Ttc9c Ttf1 Ttf2 Tti1 Tti2 Ttk Ttl Ttll1 Ttll10 Ttll11 Ttll12 Ttll13 Ttll4 Ttll5
Ttll7 Ttll9 Ttn Ttpal Ttyh1 Ttyh2 Ttyh3 Tuba1a Tuba1b Tuba1c Tuba3a Tuba4a Tuba8 Tubb2a Tubb2b Tubb4b Tubb5 Tubd1 Tube1 Tubg1 Tubg2 Tubgcp2 Tubgcp3 Tubgcp4 Tubgcp5
Tubgcp6 Tufm Tulp1 Tulp3 Tulp4 Tusc1 Tusc2 Tusc3 Tut1 Tut4 Tut7 Tvp23b Twf1 Twf2 Twnk Twsg1 Txk Txlna Txlnb Txlng Txn1 Txn2 Txndc11 Txndc12 Txndc15
Txndc16 Txndc17 Txndc5 Txndc8 Txndc9 Txnip Txnl1 Txnl4a Txnl4b Txnrd1 Txnrd2 Txnrd3 Tyms Tyro3 Tysnd1 Tyw1 Tyw2 Tyw3 Tyw5 Tzmp1 U2af1 U2af1l4 U2af2 U2surp Uap1
Uap1l1 Uba1 Uba2 Uba3 Uba5 Uba52 Uba6 Uba7 Ubac1 Ubac2 Ubald1 Ubald2 Ubap1 Ubap2 Ubap2l Ubash3a Ubash3b Ubb Ubc Ube2a Ube2b Ube2c Ube2d1 Ube2d2a Ube2d3
Ube2e1 Ube2e2 Ube2e3 Ube2f Ube2g1 Ube2g2 Ube2i Ube2j1 Ube2j2 Ube2k Ube2l3 Ube2l6 Ube2m Ube2n Ube2o Ube2q1 Ube2q2 Ube2ql1 Ube2r2 Ube2s Ube2t Ube2v1 Ube2v2 Ube2w Ube2z
Ube3a Ube3b Ube3c Ube3d Ube4a Ube4b Ubfd1 Ubiad1 Ubl3 Ubl4a Ubl5 Ubl7 Ublcp1 Ubn1 Ubn2 Ubox5 Ubp1 Ubqln1 Ubqln2 Ubqln3 Ubqln4 Ubr1 Ubr2 Ubr3 Ubr4
Ubr5 Ubr7 Ubtd1 Ubtd2 Ubxn1 Ubxn11 Ubxn2a Ubxn2b Ubxn4 Ubxn6 Ubxn7 Ubxn8 Uchl3 Uchl5 Uck1 Uck2 Uckl1 Ucp2 Uevld Ufc1 Ufd1 Ufl1 Ufm1 Ufsp1 Ufsp2
Ugcg Ugdh Uggt1 Uggt2 Ugp2 Ugt1a1 Ugt1a9 Ugt3a1 Uhmk1 Uhrf1 Uhrf2 Uimc1 Ulbp1 Ulk1 Ulk2 Ulk3 Ulk4 Umad1 Umod Umps Unc119 Unc119b Unc13a Unc13c Unc13d
Unc45a Unc50 Unc5cl Unc79 Unc93a Unc93b1 Ung Unk Unkl Upf1 Upf2 Upf3a Upf3b Upk1b Upp2 Uprt Uqcc1 Uqcc2 Uqcc3 Uqcc4 Uqcc5 Uqcc6 Uqcr10 Uqcr11 Uqcrb
Uqcrc1 Uqcrc2 Uqcrfs1 Uqcrh Uqcrq Urad Urb1 Urb2 Urgcp Uri1 Urm1 Urod Uros Usb1 Use1 Usf1 Usf2 Usf3 Ush1c Ush1g Ush2a Uso1 Usp1 Usp10 Usp11
Usp12 Usp14 Usp15 Usp16 Usp18 Usp19 Usp2 Usp20 Usp21 Usp22 Usp24 Usp25 Usp27x Usp28 Usp3 Usp30 Usp31 Usp32 Usp33 Usp34 Usp35 Usp36 Usp37 Usp38 Usp39
Usp4 Usp40 Usp42 Usp43 Usp44 Usp45 Usp46 Usp47 Usp48 Usp49 Usp5 Usp53 Usp54 Usp6nl Usp8 Usp9x Uspl1 Utf1 Utp11 Utp14a Utp14b Utp15 Utp18 Utp20 Utp23
Utp25 Utp3 Utp4 Utp6 Uty Uvrag Uvssa Uxs1 Uxt Vac14 Vamp1 Vamp2 Vamp3 Vamp4 Vamp5 Vamp8 Vamp9 Vangl2 Vapa Vapb Vars1 Vars2 Vash1 Vash2 Vasp
Vat1 Vav1 Vav2 Vav3 Vbp1 Vcan Vcf1 Vcf2 Vcl Vcp Vcpip1 Vcpkmt Vdac1 Vdac2 Vdac3 Vdr Vegfa Vegfb Vegfc Vezf1 Vezt Vgf Vgll1 Vgll4 Vhl
Vill Vim Vipas39 Vipr1 Vipr2 Virma Vkorc1 Vkorc1l1 Vma12 Vma21 Vma22 Vmac Vmn1r171 Vmn1r172 Vmn1r218 Vmn1r33 Vmn1r4 Vmn1r40 Vmn2r106 Vmn2r117 Vmn2r74 Vmp1 Vnn3 Vopp1 Vpreb1a
Vpreb1b Vpreb3 Vps11 Vps13a Vps13b Vps13c Vps13d Vps16 Vps18 Vps25 Vps26a Vps26b Vps26c Vps28 Vps29 Vps33a Vps33b Vps35 Vps35l Vps36 Vps37a Vps37b Vps37c Vps37d Vps39
Vps41 Vps45 Vps4a Vps4b Vps50 Vps51 Vps52 Vps53 Vps54 Vps72 Vps8 Vps9d1 Vrk1 Vrk2 Vrk3 Vrtn Vsig2 Vsig8 Vsir Vstm2a Vstm5 Vta1 Vti1a Vti1b Vwa1
Vwa3b Vwa5a Vwa5b1 Vwa5b2 Vwa8 Vwf Wac Wapl Wars1 Wars2 Was Wasf1 Wasf2 Washc1 Washc2 Washc3 Washc4 Washc5 Wasl Wbp1 Wbp11 Wbp1l Wbp2 Wbp4 Wdcp
Wdfy1 Wdfy2 Wdfy3 Wdfy4 Wdhd1 Wdpcp Wdr1 Wdr11 Wdr12 Wdr13 Wdr18 Wdr19 Wdr24 Wdr25 Wdr26 Wdr3 Wdr31 Wdr33 Wdr35 Wdr36 Wdr37 Wdr38 Wdr4 Wdr41 Wdr43
Wdr44 Wdr45 Wdr45b Wdr46 Wdr47 Wdr48 Wdr5 Wdr53 Wdr54 Wdr55 Wdr59 Wdr5b Wdr6 Wdr62 Wdr7 Wdr70 Wdr73 Wdr74 Wdr75 Wdr76 Wdr77 Wdr81 Wdr82 Wdr83 Wdr83os
Wdr89 Wdr90 Wdr91 Wdr93 Wdsub1 Wdtc1 Wee1 Wfdc18 Wfdc3 Wfs1 Whamm Whr1 Whrn Wif1 Wipf1 Wipf2 Wipi1 Wipi2 Wiz Wls Wnk1 Wnk2 Wnk4 Wnt1 Wnt10a
Wnt10b Wnt11 Wnt2 Wnt5b Wnt9a Wrap53 Wrap73 Wrn Wrnip1 Wsb1 Wsb2 Wscd1 Wscd2 Wtap Wwc2 Wwox Wwp1 Wwp2 Xab2 Xaf1 Xbp1 Xdh Xiap Xk Xkr5
Xkr6 Xkr8 Xkrx Xlr4a Xlr4c Xndc1 Xntrpc Xpa Xpc Xpnpep1 Xpnpep2 Xpnpep3 Xpo1 Xpo4 Xpo5 Xpo6 Xpo7 Xpot Xpr1 Xrcc1 Xrcc2 Xrcc3 Xrcc4 Xrcc5 Xrcc6
Xrn1 Xrn2 Xrra1 Xtbd1 Xxylt1 Xylt1 Xylt2 Yae1d1 Yaf2 Yars1 Yars2 Ybey Ybx1 Ybx2 Ydjc Yeats2 Yeats4 Yes1 Yif1a Yif1b Yipf1 Yipf2 Yipf3 Yipf4 Yipf5
Yipf6 Yjefn3 Yju2 Yju2b Ykt6 Ylpm1 Yme1l1 Yod1 Ypel1 Ypel2 Ypel3 Ypel5 Yrdc Ythdc1 Ythdf1 Ythdf2 Ywhab Ywhae Ywhag Ywhah Ywhaq Ywhaz Yy1 Yy2 Zap70
Zbbx Zbed3 Zbed4 Zbed6 Zbp1 Zbtb1 Zbtb10 Zbtb11 Zbtb12 Zbtb14 Zbtb16 Zbtb17 Zbtb18 Zbtb2 Zbtb20 Zbtb21 Zbtb22 Zbtb24 Zbtb25 Zbtb26 Zbtb3 Zbtb33 Zbtb34 Zbtb35 Zbtb37
Zbtb38 Zbtb39 Zbtb4 Zbtb40 Zbtb41 Zbtb42 Zbtb43 Zbtb44 Zbtb45 Zbtb48 Zbtb49 Zbtb5 Zbtb6 Zbtb7a Zbtb7b Zbtb8a Zbtb8os Zbtb9 Zc3h10 Zc3h11a Zc3h12a Zc3h12b Zc3h12c Zc3h12d Zc3h13
Zc3h14 Zc3h15 Zc3h18 Zc3h3 Zc3h4 Zc3h6 Zc3h7a Zc3h7b Zc3h8 Zc3hav1 Zc3hav1l Zc3hc1 Zc4h2 Zcchc10 Zcchc12 Zcchc17 Zcchc18 Zcchc2 Zcchc24 Zcchc3 Zcchc4 Zcchc7 Zcchc8 Zcchc9 Zcrb1
Zcwpw1 Zdbf2 Zdhhc12 Zdhhc13 Zdhhc14 Zdhhc15 Zdhhc16 Zdhhc17 Zdhhc18 Zdhhc2 Zdhhc20 Zdhhc21 Zdhhc23 Zdhhc24 Zdhhc3 Zdhhc4 Zdhhc5 Zdhhc6 Zdhhc7 Zdhhc8 Zdhhc9 Zeb1 Zeb2 Zer1 Zfand1
Zfand2a Zfand2b Zfand3 Zfand4 Zfand5 Zfand6 Zfas1 Zfat Zfc3h1 Zfhx2 Zfp1 Zfp1001 Zfp1003 Zfp1006 Zfp1007 Zfp1008 Zfp101 Zfp106 Zfp109 Zfp11 Zfp110 Zfp113 Zfp114 Zfp119a Zfp119b
Zfp12 Zfp120 Zfp128 Zfp13 Zfp14 Zfp141 Zfp142 Zfp143 Zfp146 Zfp148 Zfp157 Zfp160 Zfp169 Zfp174 Zfp180 Zfp182 Zfp184 Zfp185 Zfp189 Zfp2 Zfp202 Zfp207 Zfp212 Zfp213 Zfp217
Zfp219 Zfp229 Zfp235 Zfp236 Zfp239 Zfp24 Zfp248 Zfp251 Zfp26 Zfp260 Zfp263 Zfp266 Zfp267 Zfp268 Zfp27 Zfp273 Zfp275 Zfp276 Zfp277 Zfp28 Zfp280b Zfp280c Zfp280d Zfp281 Zfp282
Zfp286 Zfp287 Zfp292 Zfp3 Zfp300 Zfp316 Zfp318 Zfp319 Zfp322a Zfp324 Zfp326 Zfp329 Zfp335 Zfp341 Zfp345 Zfp346 Zfp35 Zfp354a Zfp354b Zfp354c Zfp358 Zfp36 Zfp362 Zfp365 Zfp367
Zfp369 Zfp36l1 Zfp36l2 Zfp382 Zfp383 Zfp384 Zfp385a Zfp385b Zfp385c Zfp386 Zfp39 Zfp395 Zfp397 Zfp398 Zfp40 Zfp407 Zfp408 Zfp41 Zfp410 Zfp414 Zfp418 Zfp420 Zfp422 Zfp426 Zfp428
Zfp429 Zfp438 Zfp444 Zfp446 Zfp449 Zfp451 Zfp455 Zfp456 Zfp457 Zfp458 Zfp459 Zfp46 Zfp467 Zfp472 Zfp473 Zfp493 Zfp507 Zfp51 Zfp511 Zfp512 Zfp512b Zfp513 Zfp516 Zfp518a Zfp518b
Zfp521 Zfp523 Zfp524 Zfp526 Zfp53 Zfp536 Zfp54 Zfp551 Zfp553 Zfp558 Zfp560 Zfp563 Zfp566 Zfp568 Zfp574 Zfp579 Zfp58 Zfp580 Zfp583 Zfp592 Zfp593 Zfp595 Zfp597 Zfp598 Zfp599
Zfp60 Zfp605 Zfp606 Zfp607b Zfp608 Zfp609 Zfp61 Zfp612 Zfp617 Zfp619 Zfp62 Zfp622 Zfp623 Zfp628 Zfp629 Zfp637 Zfp638 Zfp639 Zfp64 Zfp644 Zfp646 Zfp65 Zfp652 Zfp653 Zfp655
Zfp658 Zfp661 Zfp664 Zfp667 Zfp668 Zfp672 Zfp677 Zfp683 Zfp687 Zfp688 Zfp689 Zfp69 Zfp691 Zfp692 Zfp696 Zfp697 Zfp7 Zfp703 Zfp704 Zfp706 Zfp707 Zfp708 Zfp709 Zfp710 Zfp712
Zfp715 Zfp719 Zfp72 Zfp729a Zfp729b Zfp738 Zfp74 Zfp740 Zfp746 Zfp747 Zfp747l1 Zfp748 Zfp758 Zfp759 Zfp760 Zfp763 Zfp764 Zfp764l1 Zfp768 Zfp770 Zfp771 Zfp772 Zfp777 Zfp78 Zfp784
Zfp786 Zfp787 Zfp788 Zfp790 Zfp799 Zfp800 Zfp808 Zfp809 Zfp81 Zfp810 Zfp82 Zfp821 Zfp825 Zfp827 Zfp830 Zfp839 Zfp84 Zfp846 Zfp850 Zfp865 Zfp866 Zfp867 Zfp868 Zfp871 Zfp874a
Zfp874b Zfp879 Zfp882 Zfp90 Zfp91 Zfp93 Zfp932 Zfp933 Zfp935 Zfp938 Zfp94 Zfp940 Zfp942 Zfp943 Zfp944 Zfp945 Zfp946 Zfp947 Zfp948 Zfp949 Zfp950 Zfp951 Zfp952 Zfp953 Zfp954
Zfp956 Zfp958 Zfp959 Zfp960 Zfp961 Zfp963 Zfp970 Zfp971 Zfp974 Zfp975 Zfp976 Zfp985 Zfp992 Zfp994 Zfp995 Zfp998 Zfpl1 Zfpm1 Zfr Zfr2 Zfx Zfyve1 Zfyve16 Zfyve19 Zfyve21
Zfyve26 Zfyve27 Zfyve28 Zfyve9 Zg16 Zgpat Zgrf1 Zhx1 Zhx2 Zhx3 Zic5 Zik1 Zkscan1 Zkscan14 Zkscan16 Zkscan17 Zkscan3 Zkscan5 Zkscan6 Zkscan7 Zkscan8 Zmat1 Zmat2 Zmat3 Zmat5
Zmiz1 Zmiz2 Zmpste24 Zmym1 Zmym2 Zmym3 Zmym4 Zmym5 Zmym6 Zmynd10 Zmynd11 Zmynd12 Zmynd19 Zmynd8 Znfx1 Zng1 Znhit1 Znhit2 Znhit3 Znhit6 Znrd2 Znrf1 Znrf2 Znrf3 Zp1
Zpbp Zpbp2 Zpr1 Zranb1 Zranb2 Zranb3 Zrsr2 Zrsr2-ps1 Zscan12 Zscan2 Zscan20 Zscan21 Zscan22 Zscan25 Zscan26 Zscan29 Zswim1 Zswim3 Zswim4 Zswim5 Zswim6 Zswim7 Zswim8 Zswim9 Zup1
Zw10 Zwilch Zwint Zxdc Zyg11b Zyx Zzef1 Zzz3
